microRNA set: G2/M transition of mitotic cell cycle
Species: Homo sapiens
Database: miEAA, miRPathDB GO Biological process mature

microRNAs (23):
hsa-let-7e-5p, hsa-miR-100-5p, hsa-miR-148a-3p, hsa-miR-155-5p, hsa-miR-15a-5p, hsa-miR-16-5p, hsa-miR-186-5p, hsa-miR-192-5p, hsa-miR-193b-3p, hsa-miR-196b-5p, hsa-miR-200c-5p, hsa-miR-206, hsa-miR-210-3p, hsa-miR-212-3p, hsa-miR-215-5p, hsa-miR-22-3p, hsa-miR-26a-5p, hsa-miR-331-3p, hsa-miR-3659, hsa-miR-376c-3p, hsa-miR-490-5p, hsa-miR-550a-3p, hsa-miR-92a-3p
